Transcription factor: SPIB (Spi-B transcription factor)
Species: Homo sapiens
Database: ChEA3 tissue library, lymphatic
Content: genes co-expressed with the factor in samples of this tissue

Co-expressed genes (300):
NAPSB, NIBAN3, POU2F2, SYK, CLECL1, TNFRSF13B, BLNK, GEN1, CD79B, CLEC17A, HLA-DMB, CSK, CARD11, POU2AF1, CYB561A3, CD72, CD37, CD79A, BTK, KCNC3, MSGN1, ELL3, BLK, RUBCNL, CD22,
TCL1A, CTA-714B7.4, HLA-DMA, PAX5, LYN, KLHL6, RP11-330H6.5, CD40, TLR10, SP140, TRAF4, NAPSA, HLA-DOB, DGKG, RP11-356M20.1, KLHL14, RP11-810K23.7, NPM1P25, RCCD1, NCF1, VOPP1, NCF1C, MCOLN2, GRB2, SMARCB1,
CARMIL2, TCF3, SAMD7, PRDM15, IRF4, NCF1B, TBC1D27P, FCRLA, IFT57, IRF8, HOMER2P1, RP11-578O24.2, FBXO41, SLC2A5, CRYM, NFKBIE, CD180, GRAMD4P2, SLC25A19, SIT1, COX7BP1, PHF21B, STAT6, EED, HIVEP3,
RBM17, MGAT3, HLA-DRA, LHFPL3, RP11-379K17.9, RP11-379K17.2, TFEB, GM2A, ZNF860, HLA-DRB9, ZNF395, HLA-DOA, CD19, RP11-341D18.5, HLA-DRB3, RALGPS2, SYMPK, RP11-1134I14.2, GRAMD4P4, GPR160, BCL11A, PARP1, ATP2A3, GTSF1L, CCDC106,
DTX1, WNT10A, FFAR1, ANP32A, HNRNPD, FBXO46, ZNF580, CCR10, RFTN1, MAP4K1, BCL2A1, SNX29P1, PTPN1, OR6S1, CYB5R2, TMEM243, CDCA7L, AIM2, CNR2, PLEK, MYBL2, RP11-379K17.5, KCNN4, SEMA7A, CCDC182,
HLA-DPB1, UPF3A, RP11-30H9.1, PNMA6A, FCRL2, MS4A1, ISL2, ST6GAL1, U2AF2, BANK1, ZNF804A, E2F5, TSPAN33, IGHV3-41, HLA-DRB1, RP11-393B14.2, SGPP1, HLA-DQB1, KBTBD8, ARHGAP25, FCRL5, IGLJ1, BMPR1AP2, TLX2, MAGEF1,
NUP210, SLBP, NUDT1, ERVV-1, EHD3, LIMD2, RABEP2, AC090945.1, AP000362.1, CTSZ, BCAS4, BIK, SNX29P2, ATP6V1G1P2, QSOX2, BEND4, NPAS1, RAB30, TACC3, GGA2, OSBPL10, USF1, RHOH, TLR9, MAP3K14,
E2F1, SLC12A3, MRPS25, AC006987.6, MEF2B, CBLN3, KCNAB3, UNC93B1, VHL, RP1-228P16.1, PLEKHG7, H2AB1, CHMP7, BNIP3P11, FCGR2B, NFATC2IP, OSGEP, DUSP22, BTN2A2, SWAP70, PNN, PLA2G2D, COL9A3, MBD4, NGLY1,
LOC100421166, CXADRP3, FAM81A, RP11-434D2.11, BASP1, TMA16, TNFAIP8, KRT8P30, CD74, FCRL3, PXK, SMG9, CPT1B, SEL1L3, ARHGAP24, DTNBP1, CXXC5, VAV1, IRAG2, DSCR8, INPPL1, NFATC1, PABPN1, NCBP2, ANKRD13A,
QRSL1, IGHJ3P, TASL, RP11-876N24.1, CNPY3, MCM5, RP11-554D14.4, ANKRD33B, PLEKHF2, AGGF1P2, SYVN1, SLC6A21P, PRKCB, PLEKHA2, SMIM14, TAF15, TOR3A, RP13-685P2.7, FCHSD2, RASGRF1, COTL1, POTEM, RP11-640N20.1, ZNF511, RPL39P36,
KDM2B, RMI2, RPS24P17, ST14, MIOX, ARHGAP17, BNIP3P41, DRAM2, HCK, CAPN14, AL162151.3, LYL1, KASH5, SET, IL12A, CXCR5, RP11-421K23.1, RELB, MARCHF1, ARL11, RECQL5, PPP1CC, PRKCD, HLA-DQA1, TAAR6,
RP11-1212A22.7, IL18BP, PFDN6, CPXM1, DENND4B, LY86, ACTR2, GSAP, CNTNAP1, DUSP15, IGKV1D-12, ZMIZ2, RINL, SNRPA, BTN1A1, IFNGR2, ZNF101, NIPA1, IGHM, FANCD2, WARS1P1, SUMO1P1, PLD4, DHTKD1, SH3BP5
